Organism: Homo sapiens
Source: Harmonizome dataset DisGeNET Gene-Phenotype Associations
Set type: phenotype
Association: gene-phenotype associations curated from genetic association studies
Measurement: genetic association by data aggregation from genome-wide association and other genetic association studies

Genes (47):
- ACTB (actin beta)
- ACTG1 (actin gamma 1)
- ADAMTS2 (ADAM metallopeptidase with thrombospondin type 1 motif 2)
- AMER1 (APC membrane recruitment protein 1)
- ATP1A3 (ATPase Na+/K+ transporting subunit alpha 3)
- C9orf72 (C9orf72-SMCR8 complex subunit)
- CHCHD10 (coiled-coil-helix-coiled-coil-helix domain containing 10)
- CHMP2B (charged multivesicular body protein 2B)
- CKAP2L (cytoskeleton associated protein 2L)
- COL1A1 (collagen type I alpha 1 chain)
- COL1A2 (collagen type I alpha 2 chain)
- COX7B (cytochrome c oxidase subunit 7B)
- CSF1R (colony stimulating factor 1 receptor)
- EHMT1 (euchromatic histone lysine methyltransferase 1)
- FGFR1 (fibroblast growth factor receptor 1)
- FTL (ferritin light chain)
- FUS (FUS DNA/RNA binding protein)
- GLE1 (GLE1 RNA export mediator)
- GRN (granulin precursor)
- HCCS (holocytochrome c synthase)
- HNRNPA1 (heterogeneous nuclear ribonucleoprotein A1)
- HNRNPA2B1 (heterogeneous nuclear ribonucleoprotein A2/B1)
- KRAS (KRas proto-oncogene, GTPase)
- LINS1 (lines homolog 1)
- MAPT (microtubule associated protein tau)
- MEF2C (myocyte enhancer factor 2C)
- NDUFA6 (NADH:ubiquinone oxidoreductase subunit A6)
- NDUFB11 (NADH:ubiquinone oxidoreductase subunit B11)
- NOS1 (nitric oxide synthase 1)
- NOS2 (nitric oxide synthase 2)
- PLEC (plectin)
- PRDM8 (PR/SET domain 8)
- PSEN1 (presenilin 1)
- RASA2 (RAS p21 protein activator 2)
- SHANK3 (SH3 and multiple ankyrin repeat domains 3)
- SLC19A3 (solute carrier family 19 member 3)
- SLC9A6 (solute carrier family 9 member A6)
- SMARCA2 (SWI/SNF related BAF chromatin remodeling complex subunit ATPase 2)
- SQSTM1 (sequestosome 1)
- TARDBP (TAR DNA binding protein)
- TBK1 (TANK binding kinase 1)
- TBP (TATA-box binding protein)
- TCF4 (transcription factor 4)
- TMEM106B (transmembrane protein 106B)
- TREM2 (triggering receptor expressed on myeloid cells 2)
- VCP (valosin containing protein)
- ZBTB38 (zinc finger and BTB domain containing 38)

Gene set: Mutism
A speech disorder that involves a complete inability to speak. (Human Disease Ontology, DOID_4189)
Link: https://www.disgenet.org/browser/0/1/0/C0026884
